GSC (goosecoid homeobox)
Homo sapiens, ChEA3 tissue library, fibroblast

Content: genes co-expressed with the factor in samples of this tissue

Co-expressed genes (300):
FGF17, LEFTY2, CER1, ROR2, CALCR, CNGA4, CCKBR, DIO3, LEFTY1, EOMES, SORCS1, SLC5A9, SOX17, FZD5, CXCR4, KCNH8, HTR1E, KEL, FAM184A, FREM1, SEMA3E, EDA, RP11-40A7.2, COL23A1, COL6A4P2,
TMEM121B, CLVS2, ALPK3, SHC2, TSPAN7, TSPEAR, TRPM2, REPS2, LRRC37A12P, HOXC12, STUM, MARCHF11, TRABD2B, MMP13, MMP15, FBN3, RPRM, VWF, OTX2, SHISAL2B, ARHGAP40, PDZRN4, IRF8, C11orf96, RASD1,
GATA4, COL22A1, OR2I1, CNTNAP2, OLFML2B, LHX1, ZIC5, BMP8B, B4GALNT3, GUCY1A1, RAB17, NOTUM, GATA6, COL2A1, TGFB3, COL4A6, COL10A1, FZD8, CPSF1P1, RP11-655M14.4, XIRP1, UBD, CPXM1, ZFHX3, DSCAM,
RNF144A, FOSB, FMO1, MMP7, EGR3, ITLN2, LRRC3, BARX1, PLPPR3, FGFR3, FOXA2, MYL7, NALF2, LGI2, CXXC4, CABS1, KIAA1217, TNFSF11, MERTK, PLXNA2, CHST15, MYO3A, SPON1, PNRC1, RTN4RL1,
CCDC177, PER1, ENPEP, SERPING1, ATF3, DTX1, CAMSAP3, SLAMF8, SP8, GSG1L, SLCO2A1, GOLM1, EPSTI1, FMOD, NOD2, HSPA7, AXIN2, PKNOX2, ARHGEF16, RP11-578F21.4, SP6, VWFP1, CLSTN3, POU3F3, SH3PXD2B,
CXCL13, JAKMIP1, JUN, TSKU, TNN, HEY2, TEX101, RAX, HTRA3, TNFAIP3, COL6A5, LCP2, SPARCL1, RP11-44N21.2, KLF8, MMP11, KCNK12, LEF1, SLC2A3, CCN4, CSRNP1, RP11-51L5.4, LRIG3, CCL19, ANKRD6,
UBE2QL1, RP11-629O1.3, FCER1A, COL9A3, CYP26A1, UNC5C, XXBAC-BPG116M5.17, TMEM95, COL18A1, MACROH2A2, SFRP4, PDPN, ZNF853, APOE, SELP, NMNAT1P3, XXBAC-BPG181B23.6, OVCH2, NFATC2, PREX1, COL9A2, GBP5, WFDC2, PIK3R5, KDM6B,
FAM20A, NPPB, AMHR2, WDR86, AEBP1, FNDC1, GARIN4, MAFB, IGLV2-11, CDH16, ZFP36, PI15, NODAL, SFRP2, CEBPB, IGLV1-62, CXCL9, THBS4, ATP12A, C4B_2, SPATA20P1, FOXI1, AC006499.5, LDLRAD4, AC096553.5,
RP11-407P15.2, SIGLEC20P, IGLV3-25, ENTREP2, GEM, EPYC, FOXO1, GGT5, TYMP, SDK1, RP11-154D9.1, IQCF5, COL6A6, C4A, EGLN3, ACNATP, CASKP1, ARHGAP42, VN1R38P, CST1, CYS1, AC144838.2, LL22NC03-30E12.13, NKD2, AC006445.1,
HSPA6, PTGDR, ERBB4, LAMA1, DLL1, TMEM150C, ASPN, PCDH19, CD74, TSPAN11, PDE10A, LGR5, RP11-744J10.2, RASSF10, IGLV1-44, BMP7, LGALS9, AC233755.1, FXYD6, NKD1, DRD4, ECM2, RARRES2, PFKFB3, IGHV1-3,
GATA3, TNFSF10, LAPTM4B, NFATC1, NPY5R, ARSL, DACT2, TAS2R38, SALL4P5, RP11-57B24.2, GBP2, ENPP7P9, BMP8A, RPS27AP14, SOCS3, TDO2, RNF148, CYP7B1, CEBPD, GASK1A, MARK2P6, CTSH, CTSV, MATN3, RP4-666O22.3,
PRM2, PLCL1, BST2, C2, AGL, NR4A3, RP11-758I14.3, BOD1P2, DISP2, VCAN, BHLHE40, PTPRE, LHX8, HSPA1A, AL031601.5, KDM7A, NCF4, EGFL6, HCK, RP11-505O17.1, TMEFF1, GJA10, HAS1, ZSWIM4, PRTG
